PMC10247733-41408 2023 863 MOESM2 ESM.pdf-136-EPHA1-AS1 EPHA1
Homo sapiens, Enrichr library Rummagene kinases

Study: PMC10247733
Set type: gene sets mined from supplementary tables of open-access papers
Resource: https://rummagene.com/

Genes (39):
EPHX3, EPHB6, EPHA8, EPHA2, EPS15, EPSTI1, EPO, EPPIN, EPHA7, EPHB1, EPHA3, EPRS1, EPHB3, EPX, SELENOI, EPHX4, EPHA6, EPS8L1, EPPK1, EPHX2, EPHA5, EPHB4, EPN1, EPOR, EPHA10,
EPHB2, EPS15L1, EPS8, EQTN, EPN3, EPN2, EPM2A, EPHX1, EPS8L2, EPYC, EPM2AIP1, EPPIN-WFDC6, EPHA4, EPS8L3
